Organism: Homo sapiens
Source: Enrichr library Rare Diseases AutoRIF Gene Lists
Set type: genes associated with a disease
Resource: https://amp.pharm.mssm.edu/geneshot/

Genes (63):
- SMPD1 (sphingomyelin phosphodiesterase 1)
- UGT1A1 (UDP glucuronosyltransferase family 1 member A1)
- EPO (erythropoietin)
- TTPA (alpha tocopherol transfer protein)
- ACD (ACD shelterin complex subunit and telomerase recruitment factor)
- SELE (selectin E)
- ACE (angiotensin I converting enzyme)
- NFE2 (nuclear factor, erythroid 2)
- FER (FER tyrosine kinase)
- C9 (complement C9)
- CD19 (CD19 molecule)
- EGFR (epidermal growth factor receptor)
- BCL11A (BCL11 transcription factor A)
- CD69 (CD69 molecule)
- HBB (hemoglobin subunit beta)
- SCD (stearoyl-CoA desaturase)
- CYP2E1 (cytochrome P450 family 2 subfamily E member 1)
- JAK2 (Janus kinase 2)
- TG (thyroglobulin)
- KIT (KIT proto-oncogene, receptor tyrosine kinase)
- DLX4 (distal-less homeobox 4)
- HAMP (hepcidin antimicrobial peptide)
- PLG (plasminogen)
- VEGFA (vascular endothelial growth factor A)
- CYP3A4 (cytochrome P450 family 3 subfamily A member 4)
- CASP6 (caspase 6)
- C5 (complement C5)
- GATA1 (GATA binding protein 1)
- KLF1 (KLF transcription factor 1)
- CEACAM5 (CEA cell adhesion molecule 5)
- CXCR2 (C-X-C motif chemokine receptor 2)
- CR1 (complement C3b/C4b receptor 1 (Knops blood group))
- ABO (ABO, alpha 1-3-N-acetylgalactosaminyltransferase and alpha 1-3-galactosyltransferase)
- TNF (tumor necrosis factor)
- IL10 (interleukin 10)
- VIP (vasoactive intestinal peptide)
- C3 (complement C3)
- TAT (tyrosine aminotransferase)
- HBBP1 (hemoglobin subunit beta pseudogene 1)
- HBS1L (HBS1 like translational GTPase)
- HP (haptoglobin)
- PIP (prolactin induced protein)
- G6PD (glucose-6-phosphate dehydrogenase)
- TYR (tyrosinase)
- VWF (von Willebrand factor)
- CD4 (CD4 molecule)
- HBD (hemoglobin subunit delta)
- SRI (sorcin)
- HPX (hemopexin)
- AHSP (alpha hemoglobin stabilizing protein)
- HBA1 (hemoglobin subunit alpha 1)
- CRP (C-reactive protein)
- MYB (MYB proto-oncogene, transcription factor)
- CD34 (CD34 molecule)
- CYP3A5 (cytochrome P450 family 3 subfamily A member 5)
- HBA2 (hemoglobin subunit alpha 2)
- TF (transferrin)
- SCT (secretin)
- PRDX2 (peroxiredoxin 2)
- KIN (Kin17 DNA and RNA binding protein)
- HMOX1 (heme oxygenase 1)
- UBC (ubiquitin C)
- FST (follistatin)

Set: Hemoglobin E disease
